GO term: insulin catabolic process
Species: Caenorhabditis elegans
Database: Gene Ontology annotations
Description: The chemical reactions and pathways resulting in the breakdown of insulin.
Identifier: GO:1901143
Synonyms: insulin breakdown; insulin catabolism; insulin degradation
Parent terms: is a protein catabolic process; is a insulin metabolic process
Aspect: biological process
Evidence codes: IBA biological aspect of ancestor

Genes annotated directly (3):
- F44E7.4 (Insulin-degrading enzyme): involved in, IBA
- Y70C5C.1 (Insulin-degrading enzyme): involved in, IBA
- C02G6.2 (Insulin-degrading enzyme): involved in, IBA
